# ROCK1

Organism: Homo sapiens
Source: Harmonizome dataset KEA Substrates of Kinases
Set type: kinase
Association: substrate-kinase associations from low-throughput or high-throughput phosphoproteomics data
Measurement: association by data aggregation

Rho-associated, coiled-coil containing protein kinase 1. This gene encodes a protein serine/threonine kinase that is activated when bound to the GTP-bound form of Rho. The small GTPase Rho regulates formation of focal adhesions and stress fibers of fibroblasts, as well as adhesion and aggregation of platelets and lymphocytes by shuttling between the inactive GDP-bound form and the active GTP-bound form. Rho is also essential in cytokinesis and plays a role in transcriptional activation by serum response factor. This protein, a downstream effector of Rho, phosphorylates and activates LIM kinase, which in turn, phosphorylates cofilin, inhibiting its actin-depolymerizing activity. [provided by RefSeq, Jul 2008] (NCBI Entrez Gene Database, 6093)

Genes (34):
- ADD1 (adducin 1)
- ARHGAP24 (Rho GTPase activating protein 24)
- ARHGAP35 (Rho GTPase activating protein 35)
- CASKIN1 (CASK interacting protein 1)
- CFTR (CF transmembrane conductance regulator)
- DAPK3 (death associated protein kinase 3)
- DES (desmin)
- DPYSL2 (dihydropyrimidinase like 2)
- EZR (ezrin)
- FHOD1 (formin homology 2 domain containing 1)
- GFAP (glial fibrillary acidic protein)
- H3C1 (H3 clustered histone 1)
- KCNH2 (potassium voltage-gated channel subfamily H member 2)
- LIMK1 (LIM domain kinase 1)
- LIMK2 (LIM domain kinase 2)
- MAPK8IP3 (mitogen-activated protein kinase 8 interacting protein 3)
- MARCKS (myristoylated alanine rich protein kinase C substrate)
- MSN (moesin)
- MYL12A (myosin light chain 12A)
- MYL12B (myosin light chain 12B)
- MYL2 (myosin light chain 2)
- MYL9 (myosin light chain 9)
- PARD3 (par-3 family cell polarity regulator)
- PFN1 (profilin 1)
- PPP1R12A (protein phosphatase 1 regulatory subunit 12A)
- PPP1R12B (protein phosphatase 1 regulatory subunit 12B)
- PTEN (phosphatase and tensin homolog)
- PTK2 (protein tyrosine kinase 2)
- RDX (radixin)
- RND3 (Rho family GTPase 3)
- SOX9 (SRY-box transcription factor 9)
- TIAM2 (TIAM Rac1 associated GEF 2)
- TSG101 (tumor susceptibility 101)
- VIM (vimentin)

Link: http://www.ncbi.nlm.nih.gov/gene/6093
